spindle microtubule (GO:0005876)
Mus musculus, miEAA, GO Annotations indirect mature

microRNAs (76):
- mmu-miR-10a-5p
- mmu-miR-10b-5p
- mmu-miR-1195
- mmu-miR-1199-5p
- mmu-miR-124-3p
- mmu-miR-129-1-3p
- mmu-miR-129-2-3p
- mmu-miR-129-5p
- mmu-miR-136-5p
- mmu-miR-138-5p
- mmu-miR-149-5p
- mmu-miR-188-3p
- mmu-miR-1896
- mmu-miR-1955-5p
- mmu-miR-1958
- mmu-miR-1971
- mmu-miR-1981-5p
- mmu-miR-1a-3p
- mmu-miR-1b-5p
- mmu-miR-204-5p
- mmu-miR-205-5p
- mmu-miR-211-5p
- mmu-miR-223-3p
- mmu-miR-24-3p
- mmu-miR-26a-5p
- mmu-miR-290a-5p
- mmu-miR-292a-5p
- mmu-miR-297a-5p
- mmu-miR-297b-3p
- mmu-miR-298-5p
- mmu-miR-3057-3p
- mmu-miR-3064-5p
- mmu-miR-3082-5p
- mmu-miR-3085-3p
- mmu-miR-3089-5p
- mmu-miR-3090-3p
- mmu-miR-3093-5p
- mmu-miR-3106-5p
- mmu-miR-3110-5p
- mmu-miR-329-3p
- mmu-miR-339-5p
- mmu-miR-340-5p
- mmu-miR-343
- mmu-miR-344d-3p
- mmu-miR-344e-3p
- mmu-miR-3470a
- mmu-miR-362-3p
- mmu-miR-363-5p
- mmu-miR-377-3p
- mmu-miR-3963
- mmu-miR-410-3p
- mmu-miR-425-5p
- mmu-miR-466a-3p
- mmu-miR-466b-3p
- mmu-miR-466c-3p
- mmu-miR-466d-3p
- mmu-miR-466e-3p
- mmu-miR-466f-3p
- mmu-miR-466i-3p
- mmu-miR-466m-3p
- mmu-miR-466o-3p
- mmu-miR-466p-3p
- mmu-miR-467g
- mmu-miR-504-5p
- mmu-miR-5101
- mmu-miR-5119
- mmu-miR-5125
- mmu-miR-5135
- mmu-miR-546
- mmu-miR-592-5p
- mmu-miR-669n
- mmu-miR-677-5p
- mmu-miR-706
- mmu-miR-709
- mmu-miR-759
- mmu-miR-9-5p
